Organism: Homo sapiens
Source: Harmonizome

## ureteric bud elongation
The developmental growth in which the ureteric bud grows along its axis beginning with the growth of the primary ureteric bud and ending when the branches of the bud have elongated. (Gene Ontology, GO_0060677)
Genes: HNF1B

## leukotriene b4 metabolic process
The chemical reactions and pathways involving leukotriene B4, a leukotriene composed of (6Z,8E,10E,14Z)-eicosatetraenoic acid having (5S)- and (12R)-hydroxy substituents. (Gene Ontology, GO_0036102)
Genes: CYP4A11, CYP4F12, CYP4F2, CYP4F3

## proximal convoluted tubule development
The process whose specific outcome is the progression of the proximal convoluted tubule over time, from its formation to the mature structure. The proximal convoluted tubule is the most proximal portion of the proximal tubule and extends from the glomerular capsule to the proximal straight tubule. (Gene Ontology, GO_0072019)
Genes: ACAT1

## cellular response to salt stress
Any process that results in a change in state or activity of a cell (in terms of movement, secretion, enzyme production, gene expression, etc.) as a result of a stimulus indicating an increase or decrease in the concentration of salt (particularly but not exclusively sodium and chloride ions) in the environment. (Gene Ontology, GO_0071472)
Genes: AQP1, CAPN3, SLC12A6, XRCC5, XRCC6

## myosin filament organization
A process that is carried out at the cellular level which results in the assembly, arrangement of constituent parts, or disassembly of a filament composed of myosin molecules. (Gene Ontology, GO_0031033)
Genes: MYBPC3, MYH11, RAP1GDS1, TCAP, TTN

## cardiac vascular smooth muscle cell development
The process whose specific outcome is the progression of a cardiac vascular smooth muscle cell over time, from its formation to the mature state. (Gene Ontology, GO_0060948)
Genes: HEY2, NOTCH1, VEGFA

## maternal process involved in parturition
A reproductive process occurring in the mother that results in birth. (Gene Ontology, GO_0060137)
Genes: CCL2, CYP1A1, EDN1, EDNRA, NODAL, OXTR

## histone h3-r2 methylation
The modification of histone H3 by addition of a methyl group to arginine at position 2 of the histone. (Gene Ontology, GO_0034970)
Genes: CARM1, PRMT6

## regulation of b cell chemotaxis
Any process that modulates the frequency, rate or extent of B cell chemotaxis. (Gene Ontology, GO_2000537)
Genes: PTK2B, XCL1

## positive regulation of hemoglobin biosynthetic process
Any process that activates or increases the frequency, rate or extent of the chemical reactions and pathways resulting in the formation of hemoglobin, an oxygen carrying, conjugated protein containing four heme groups and globin. (Gene Ontology, GO_0046985)
Genes: KLF4, LDB1

## positive regulation of cholesterol metabolic process
Any process that increases the rate, frequency, or extent of cholesterol metabolism, the chemical reactions and pathways involving cholesterol, cholest-5-en-3 beta-ol, the principal sterol of vertebrates and the precursor of many steroids, including bile acids and steroid hormones. (Gene Ontology, GO_0090205)
Genes: ABCG1, FGF1, LDLRAP1, POR, PRKAA1, SREBF1

## regulation of aldosterone metabolic process
Any process that modulates the frequency, rate or extent of the chemical reactions and pathways involving aldosterone. (Gene Ontology, GO_0032344)
Genes: BMP2, BMP5, BMP6, DKK3, REST, WNT4

## positive regulation of chromatin binding
Any process that increases the frequency, rate or extent of chromatin binding. Chromatin binding is the selective interaction with chromatin, the network of fibers of DNA, protein, and sometimes RNA, that make up the chromosomes of the eukaryotic nucleus during interphase. (Gene Ontology, GO_0035563)
Genes: CTBP2, EBF2, MED25, PYGO2

## negative regulation of hyaluronan biosynthetic process
Any process that stops, prevents or reduces the frequency, rate or extent of hyaluronan biosynthetic process. (Gene Ontology, GO_1900126)
Genes: AP2A1, CLTC, TGFB1

## pantothenate transmembrane transport
The directed movement of pantothenate into, out of or within a cell, or between cells, by means of some agent such as a transporter or pore. Pantothenate is the anion of pantothenic acid, the amide of beta-alanine and pantoic acid; it is a B complex vitamin that is a constituent of coenzyme A and is distributed ubiquitously in foods. (Gene Ontology, GO_0015887)
Genes: SLC5A6

## golgi calcium ion transport
The directed movement of calcium ions (Ca2+) into, out of or within the Golgi apparatus. (Gene Ontology, GO_0032472)
Genes: ATP2C1, TMEM165

## 5-phosphoribose 1-diphosphate metabolic process
The chemical reactions and pathways involving 5-phosphoribose 1-diphosphate, also known as 5-phosphoribosyl-1-pyrophosphate. (Gene Ontology, GO_0046391)
Genes: PRPS1, PRPS1L1, PRPS2, PYGL

## regulation of smooth muscle cell-matrix adhesion
Any process that modulates the frequency, rate or extent of smooth muscle cell-matrix adhesion. (Gene Ontology, GO_2000097)
Genes: APOD, PLAU, SERPINE1

## atrial cardiac muscle tissue morphogenesis
The process in which the anatomical structure of cardiac atrium muscle is generated and organized. (Gene Ontology, GO_0055009)
Genes: BMP10, MYH6, PITX2, PROX1, TNNT2, WNT2

## t-tubule organization
A process that is carried out at the cellular level that results in the assembly, arrangement of constituent parts, or disassembly of the T-tubule. A T-tubule is an invagination of the plasma membrane of a muscle cell that extends inward from the cell surface around each myofibril. (Gene Ontology, GO_0033292)
Genes: ANK2, CAV3

## negative regulation of interleukin-8 biosynthetic process
Any process that stops, prevents, or reduces the frequency, rate or extent of the chemical reactions and pathways resulting in the formation of interleukin-8. (Gene Ontology, GO_0045415)
Genes: BCL3, ELANE, KLF4, MAP2K5

## pyrimidine deoxyribonucleoside metabolic process
The chemical reactions and pathways involving any one of a family of organic molecules consisting of a pyrimidine base covalently bonded to a sugar deoxyribose (a deoxyribonucleoside). (Gene Ontology, GO_0046125)
Genes: DHFR2, DPYD, TK1, TK2

## medium-chain fatty-acyl-coa catabolic process
The chemical reactions and pathways resulting in the breakdown of medium-chain fatty-acyl-CoAs, any derivative of coenzyme A in which the sulfhydryl group is in a thioester linkage with a medium-chain fatty-acyl group. A medium-chain fatty acid is a fatty acid with a chain length of between C6 and C12. (Gene Ontology, GO_0036114)
Genes: ACOT7

## regulation of interleukin-1 beta biosynthetic process
Any process that modulates the frequency, rate or extent of the chemical reactions and pathways resulting in the formation of interleukin-1 beta. (Gene Ontology, GO_0050722)
Genes: AZU1

## venous endothelial cell differentiation
The process in which a relatively unspecialized endothelial cell acquires specialized features of a venous endothelial cell, a thin flattened cell that lines the inside surfaces of veins. (Gene Ontology, GO_0060843)
Genes: NOTCH1

## maintenance of chromatin silencing
The maintenance of chromatin in a transcriptionally silent state such as heterochromatin. (Gene Ontology, GO_0006344)
Genes: HDAC2, SIRT1, UBE2B

## negative regulation of fibril organization
Any process that stops, prevents or reduces the frequency, rate or extent of fibril organization. (Gene Ontology, GO_1902904)
Genes: HSPA8

## negative regulation of lipid kinase activity
Any process that decreases the frequency, rate or extent of lipid kinase activity, the catalysis of the transfer of a phosphate group, usually from ATP, to a simple or complex lipid. (Gene Ontology, GO_0090219)
Genes: DAB2IP, PIK3IP1, PPP2R5A

## pentacyclic triterpenoid metabolic process
The chemical reactions and pathways involving pentacyclic triterpenoid compounds, terpenoids with six isoprene units and 5 carbon rings. (Gene Ontology, GO_0019742)
Genes: HTRA2

## regulation of resting membrane potential
Any process that modulates the establishment or extent of a resting potential, the electrical charge across the plasma membrane, with the interior of the cell negative with respect to the exterior. The resting potential is the membrane potential of a cell that is not stimulated to be depolarized or hyperpolarized. (Gene Ontology, GO_0060075)
Genes: KCNJ10, KCNJ2, KCNK6, PSEN1


Collection: GO Biological Process Annotations 2015
